Set: regulation of dauer entry (GO:1905909)
Species: Caenorhabditis elegans
Database: WormEnrichr library GO Biological Process AutoRIF
Set type: genes linked to the term through PubMed papers that mention both

Genes (47):
- pdhk-2 (putative)
- sbt-1 (Neuroendocrine protein 7B2)
- blmp-1 (B lymphocyte-induced maturation protein 1 homolog)
- dbl-1 (Protein dbl-1)
- pdfr-1 (Calcitonin receptor-like protein 1)
- mef-2 (MEF2 transcription factor homolog)
- srbc-64 (Serpentine Receptor, class BC (Class B-like))
- rop-1 (RNA-binding protein RO60)
- daf-18 (Phosphatidylinositol 3,4,5-trisphosphate 3-phosphatase and dual-specificity protein phosphatase daf-18)
- daf-8 (Smad protein daf-8)
- ins-1 (Insulin-like peptide INSL5)
- daf-1 (Cell surface receptor daf-1)
- snf-1 (Sodium: Neurotransmitter symporter Family)
- F46C5.9 (WD_REPEATS_REGION domain-containing protein)
- daf-4 (Cell surface receptor daf-4;Serine/threonine-protein kinase receptor;receptor protein serine/threonine kinase)
- daf-14 (Smad-related protein daf-14)
- srd-1 (Serpentine receptor class delta-1)
- scd-1 (Suppressor of Constitutive Dauer formation)
- ins-6 (putative insulin-like peptide beta-type 5)
- lon-1 (Protein lon-1;SCP domain-containing protein)
- lin-42 (PAS domain-containing protein;Period protein homolog lin-42)
- C07E3.9 (Phospholipase A2)
- pek-1 (Eukaryotic translation initiation factor 2-alpha kinase pek-1)
- daf-16 (Forkhead box protein O)
- dhs-16 (3beta-hydroxysteroid dehydrogenase dhs-16)
- scd-2 (ALK tyrosine kinase receptor homolog scd-2)
- nhr-8 (Nuclear hormone receptor family member nhr-8)
- cmk-1 (Calcium/calmodulin-dependent protein kinase type 1)
- gpa-3 (Guanine nucleotide-binding protein alpha-3 subunit)
- daf-12 (Nuclear hormone receptor HR3;Nuclear hormone receptor family member daf-12)
- nhr-49 (NR LBD domain-containing protein;Nuclear hormone receptor family member nhr-49)
- hsd-1 (3beta-hydroxysteroid dehydrogenase/Delta(5)-Delta(4) isomerase 1)
- age-1 (Phosphatidylinositol 3-kinase age-1)
- daf-3 (Smad protein daf-3)
- dre-1 (F-box domain-containing protein;F-box protein dre-1)
- daf-7 (Dauer larva development regulatory growth factor daf-7)
- str-2 (Serpentine receptor class r-10)
- ogt-1 (UDP-N-acetylglucosamine--peptide N-acetylglucosaminyltransferase;protein O-GlcNAc transferase)
- kin-29 (Serine/threonine-protein kinase kin-29)
- daf-2 (Insulin-like receptor subunit beta;Protein kinase domain-containing protein;receptor protein-tyrosine kinase)
- srbc-66 (Serpentine Receptor, class BC (Class B-like))
- hda-4 (Histone deacetylase 4)
- ncr-1 (NPC intracellular cholesterol transporter 1 homolog 1)
- str-3 (Serpentine receptor class r-10)
- oga-1 (protein O-GlcNAcase)
- daf-5 (Ski protein homolog)
- daf-28 (uncharacterized protein)
